# (alpha-N-acetylneuraminyl-2,3-beta-galactosyl-1,3)-N-acetyl-galactosaminide 6-alpha-sialyltransferase activity (GO:0047290)

Organism: Homo sapiens
Source: miEAA, GO Annotations indirect mature

microRNAs (1):
hsa-miR-122-5p
